Gene set: PTPN9
Species: Homo sapiens
Database: Harmonizome dataset DEPOD Substrates of Phosphatases
Description: protein tyrosine phosphatase, non-receptor type 9. The protein encoded by this gene is a member of the protein tyrosine phosphatase (PTP) family. PTPs are known to be signaling molecules that regulate a variety of cellular processes including cell growth, differentiation, mitotic cycle, and oncogenic transformation. This PTP contains an N-terminal domain that shares a significant similarity with yeast SEC14, which is a protein that has phosphatidylinositol transfer activity and is required for protein secretion through the Golgi complex in yeast. This PTP was found to be activated by polyphosphoinositide, and is thought to be involved in signaling events regulating phagocytosis. [provided by RefSeq, Jul 2008] (NCBI Entrez Gene Database, 5780)
Link: http://www.koehn.embl.de/depod/showp.php?gene=PTPN9
Set type: phosphatase
Association: substrate-phosphatase associations from curation of literature and protein informatics databases
Measurement: association by data aggregation

Genes (3):
EGFR, ERBB2, NSF
